Set: peroxisomal part
Species: Homo sapiens
Database: Harmonizome dataset COMPARTMENTS Text-mining Protein Localization Evidence Scores
Description: Any constituent part of a peroxisome, a small, membrane-bounded organelle that uses dioxygen (O2) to oxidize organic molecules; contains some enzymes that produce and others that degrade hydrogen peroxide (H2O2). (Gene Ontology, GO_0044439)
Set type: cellular component
Association: protein-cellular component associations from automated text-mining of biomedical literature
Measurement: association by text-mining

Genes (142):
SLC25A17, PEX14, ABCD1, PEX16, PEX3, PEX19, ABCD3, ABCD2, PEX1, CAT, PEX5, PEX6, PEX13, PEX26, PEX2, GNPAT, PEX10, PEX12, PEX11B, PEX7, TYSND1, PGAM5, MOCS2, LONP2, HAO1,
HAO2, DAO, MPV17L, PXMP4, PEX5L, SCP2, UBE2H, ELOVL1, UBE2D2, ACOX1, AGXT, PRDX5, ABCD4, BAAT, ZFAND6, SLC27A2, MFF, MDH2, MDH1, DNM1L, ACBD5, MRPL2, DDO, PER3, ACAA1,
FRRS1L, MPV17, A4GALT, SEC16B, TTC4, PAOX, DET1, DECR1, CCDC62, NADK, ACOT12, ACAA2, ALDH3A2, AGPS, SRP54, HACL1, DNAJC7, RBKS, KLK15, SLC38A4, IDH2, PPARA, ALLC, PGD, TNNT3,
CRAT, CYB5A, GPX3, ULK1, HSD17B4, RIDA, SOD2, DNM1, SEC16A, ECHS1, SZRD1, DHFR, PHYH, MBOAT2, SRA1, TMEM245, ACOX2, KCNIP4, GPLD1, SLC27A4, RAB18, GPX1, ACOX3, G6PD, SLC6A1,
SRI, GSR, FIS1, DNAH8, HHAT, MGST1, STIP1, UBE2S, GET4, MVK, PC, GDA, HADH, SDHB, GAPDH, MGAT4C, HSPA8, HADHB, GSTA3, GSTA4, GSTA2, GSTA1, EHHADH, MGAM, GCNT2,
TXNDC9, HSPA4, GPX2, CUL4A, SEC61A1, SSH1, TALDO1, USP9X, LDHAL6A, SLC16A1, NBR1, ADH5, KLRB1, CS, RPL3, SLC16A7, PLA2G1B
